Organism: Homo sapiens
Source: Harmonizome dataset Reactome Pathways 2024
Set type: pathway
Association: protein-pathway associations from curated pathways
Measurement: association by literature curation

Genes (150):
- CDK7 (cyclin dependent kinase 7)
- RFC5 (replication factor C subunit 5)
- CCND1 (cyclin D1)
- ANAPC10 (anaphase promoting complex subunit 10)
- PSMC1 (proteasome 26S subunit, ATPase 1)
- MAX (MYC associated transcriptional regulator X)
- GINS4 (GINS complex subunit 4)
- ANAPC1 (anaphase promoting complex subunit 1)
- UBC (ubiquitin C)
- PSMA1 (proteasome 20S subunit alpha 1)
- UBB (ubiquitin B)
- CCNH (cyclin H)
- PSMA2 (proteasome 20S subunit alpha 2)
- MCM3 (minichromosome maintenance complex component 3)
- POLA2 (DNA polymerase alpha 2, accessory subunit)
- PSMB7 (proteasome 20S subunit beta 7)
- RPA2 (replication protein A2)
- STAG1 (STAG1 cohesin complex component)
- POLD4 (DNA polymerase delta 4, accessory subunit)
- CDK2 (cyclin dependent kinase 2)
- DNA2 (DNA replication helicase/nuclease 2)
- SKP2 (S-phase kinase associated protein 2)
- CDKN1A (cyclin dependent kinase inhibitor 1A)
- PSMC3 (proteasome 26S subunit, ATPase 3)
- PSMD7 (proteasome 26S subunit, non-ATPase 7)
- PSMA5 (proteasome 20S subunit alpha 5)
- PSMC6 (proteasome 26S subunit, ATPase 6)
- CCNE2 (cyclin E2)
- CDC25B (cell division cycle 25B)
- PSMC2 (proteasome 26S subunit, ATPase 2)
- MCM7 (minichromosome maintenance complex component 7)
- LIN52 (lin-52 DREAM MuvB core complex component)
- PSMD8 (proteasome 26S subunit, non-ATPase 8)
- WAPL (WAPL cohesin release factor)
- CCNE1 (cyclin E1)
- RAD21 (RAD21 cohesin complex component)
- POLD1 (DNA polymerase delta 1, catalytic subunit)
- CUL1 (cullin 1)
- PSMA4 (proteasome 20S subunit alpha 4)
- RPA1 (replication protein A1)
- CCNA1 (cyclin A1)
- CDKN1B (cyclin dependent kinase inhibitor 1B)
- CCNA2 (cyclin A2)
- PSMB4 (proteasome 20S subunit beta 4)
- ORC5 (origin recognition complex subunit 5)
- ESCO2 (establishment of sister chromatid cohesion N-acetyltransferase 2)
- RB1 (RB transcriptional corepressor 1)
- UBE2S (ubiquitin conjugating enzyme E2 S)
- PSMD2 (proteasome 26S subunit ubiquitin receptor, non-ATPase 2)
- POLA1 (DNA polymerase alpha 1, catalytic subunit)
- RFC3 (replication factor C subunit 3)
- PTK6 (protein tyrosine kinase 6)
- PSMC5 (proteasome 26S subunit, ATPase 5)
- E2F5 (E2F transcription factor 5)
- PRIM2 (DNA primase subunit 2)
- UBE2C (ubiquitin conjugating enzyme E2 C)
- RFC4 (replication factor C subunit 4)
- RPS27A (ribosomal protein S27a)
- LIG1 (DNA ligase 1)
- MNAT1 (MNAT1 component of CDK activating kinase)
- ANAPC5 (anaphase promoting complex subunit 5)
- CDCA5 (cell division cycle associated 5)
- ANAPC2 (anaphase promoting complex subunit 2)
- PSMD6 (proteasome 26S subunit, non-ATPase 6)
- RFC1 (replication factor C subunit 1)
- SEM1 (SEM1 26S proteasome subunit)
- FEN1 (flap structure-specific endonuclease 1)
- GSK3B (glycogen synthase kinase 3 beta)
- PSMD11 (proteasome 26S subunit, non-ATPase 11)
- TFDP1 (transcription factor Dp-1)
- WEE1 (WEE1 G2 checkpoint kinase)
- CKS1B (CDC28 protein kinase regulatory subunit 1B)
- PSMA3 (proteasome 20S subunit alpha 3)
- CDC6 (cell division cycle 6)
- LIN37 (lin-37 DREAM MuvB core complex component)
- GINS3 (GINS complex subunit 3)
- ORC4 (origin recognition complex subunit 4)
- LIN54 (lin-54 DREAM MuvB core complex component)
- POLD3 (DNA polymerase delta 3, accessory subunit)
- MCM4 (minichromosome maintenance complex component 4)
- PSMA7 (proteasome 20S subunit alpha 7)
- LIN9 (lin-9 DREAM MuvB core complex component)
- POLD2 (DNA polymerase delta 2, accessory subunit)
- ANAPC11 (anaphase promoting complex subunit 11)
- RPA3 (replication protein A3)
- E2F4 (E2F transcription factor 4)
- FZR1 (fizzy and cell division cycle 20 related 1)
- E2F1 (E2F transcription factor 1)
- CDC16 (cell division cycle 16)
- ANAPC15 (anaphase promoting complex subunit 15)
- ESCO1 (establishment of sister chromatid cohesion N-acetyltransferase 1)
- PSMB3 (proteasome 20S subunit beta 3)
- PDS5A (PDS5 cohesin associated factor A)
- ORC3 (origin recognition complex subunit 3)
- AKT3 (AKT serine/threonine kinase 3)
- MCM2 (minichromosome maintenance complex component 2)
- PSMB6 (proteasome 20S subunit beta 6)
- ORC1 (origin recognition complex subunit 1)
- PSMA6 (proteasome 20S subunit alpha 6)
- PRIM1 (DNA primase subunit 1)
- PSMD1 (proteasome 26S subunit, non-ATPase 1)
- PDS5B (PDS5 cohesin associated factor B)
- PCNA (proliferating cell nuclear antigen)
- PSMB5 (proteasome 20S subunit beta 5)
- CDC26 (cell division cycle 26)
- ANAPC7 (anaphase promoting complex subunit 7)
- CDK4 (cyclin dependent kinase 4)
- AKT2 (AKT serine/threonine kinase 2)
- GINS1 (GINS complex subunit 1)
- PSMD12 (proteasome 26S subunit, non-ATPase 12)
- ANAPC16 (anaphase promoting complex subunit 16)
- POLE3 (DNA polymerase epsilon 3, accessory subunit)
- SMC1A (structural maintenance of chromosomes 1A)
- CDC25A (cell division cycle 25A)
- CDT1 (chromatin licensing and DNA replication factor 1)
- POLE4 (DNA polymerase epsilon 4, accessory subunit)
- ANAPC4 (anaphase promoting complex subunit 4)
- RBBP4 (RB binding protein 4, chromatin remodeling factor)
- POLE (DNA polymerase epsilon, catalytic subunit)
- POLE2 (DNA polymerase epsilon 2, accessory subunit)
- PSMB2 (proteasome 20S subunit beta 2)
- CABLES1 (Cdk5 and Abl enzyme substrate 1)
- PSMD3 (proteasome 26S subunit, non-ATPase 3)
- PSMD14 (proteasome 26S subunit, non-ATPase 14)
- MCM6 (minichromosome maintenance complex component 6)
- UBE2D1 (ubiquitin conjugating enzyme E2 D1)
- PSMC4 (proteasome 26S subunit, ATPase 4)
- PSMB1 (proteasome 20S subunit beta 1)
- RBX1 (ring-box 1)
- AKT1 (AKT serine/threonine kinase 1)
- CDC27 (cell division cycle 27)
- SMC3 (structural maintenance of chromosomes 3)
- GINS2 (GINS complex subunit 2)
- TFDP2 (transcription factor Dp-2)
- MCM8 (minichromosome maintenance 8 homologous recombination repair factor)
- MCM5 (minichromosome maintenance complex component 5)
- ORC2 (origin recognition complex subunit 2)
- GMNN (geminin DNA replication inhibitor)
- UBE2E1 (ubiquitin conjugating enzyme E2 E1)
- ORC6 (origin recognition complex subunit 6)
- SKP1 (S-phase kinase associated protein 1)
- CDC23 (cell division cycle 23)
- UBA52 (ubiquitin A-52 residue ribosomal protein fusion product 1)
- PSMD13 (proteasome 26S subunit, non-ATPase 13)
- CDC45 (cell division cycle 45)
- RBL2 (RB transcriptional corepressor like 2)
- ADRM1 (ADRM1 26S proteasome ubiquitin receptor)
- RFC2 (replication factor C subunit 2)
- STAG2 (STAG2 cohesin complex component)
- MYC (MYC proto-oncogene, bHLH transcription factor)

Gene list: S Phase
The cell cycle phase, following G1, during which DNA synthesis takes place. (Gene Ontology, GO_0051320)
Link: https://reactome.org/PathwayBrowser/#/R-HSA-69242
